EPHA4 (EPH receptor A4)
Homo sapiens, KEA3, Cheng.PPI library

Content: binding partners compiled by Cheng and colleagues

Interacting proteins (19):
ANAPC2 ARHGEF15 EFNA1 EFNA2 EFNA3 EFNA4 EFNA5 EFNB2 EFNB3 FGFR1 FGFR2 FGFR3 FGFR4 FYN FZR1 IKBKG NGEF RYK VHL
